Organism: Homo sapiens
Source: Harmonizome dataset DisGeNET Gene-Disease Associations
Set type: disease
Association: gene-disease associations curated from genetic association studies
Measurement: genetic association by data aggregation from genome-wide association and other genetic association studies

Genes (93):
AHI1 AIPL1 ALX3 ALX4 ARHGAP31 ARL13B ARL3 ARMC9 B9D1 B9D2 BBS2 CASP3 CASP8 CASP9 CC2D2A CEP104 CEP120 CEP290 CEP41 CEP55 COL18A1 CPLANE1 CRB1 CRPPA CRX
CSF2 CSPP1 DLL4 DNAI3 DOCK6 EOGT FGFR1 FGFR3 FKTN FLNA FLNB FRAS1 FREM2 FUZ GDF6 GRHL3 GRIP1 GUCY2D HYLS1 IFT140 IMPDH1 INPP5E IQCB1 KATNIP KCNJ13
KIAA0586 LAMC1 LAMC2 LCA5 LRAT MKS1 MMRN1 MSX2 NID1 NMNAT1 NOTCH1 NPHP1 PAX3 PCYT1A PIBF1 POLR1C POLR1D RBPJ RD3 RDH12 RMND5A RPE65 RPGRIP1 RPGRIP1L SOX2
SPATA7 SUFU TCOF1 TCTN1 TCTN2 TFAP2A TMEM107 TMEM138 TMEM216 TMEM231 TMEM237 TMEM67 TP53 TULP1 USP45 WDPCP ZNF423 ZSWIM6

Set: Congenital Cerebral Hernia
Link: https://www.disgenet.org/browser/0/1/0/C0014065
